# hsa-miR-4693-3p

Organism: Homo sapiens
Source: Harmonizome dataset TargetScan Predicted Conserved microRNA Targets
Set type: microRNA
Association: target gene-microRNA associations predicted using conserved miRNA seed sequences
Measurement: association by computational motif search

Genes (72):
- CHIC1 (cysteine rich hydrophobic domain 1)
- CD46 (CD46 molecule)
- DLG3 (discs large MAGUK scaffold protein 3)
- CYP39A1 (cytochrome P450 family 39 subfamily A member 1)
- PDE6H (phosphodiesterase 6H)
- UNC5A (unc-5 netrin receptor A)
- WDR26 (WD repeat domain 26)
- CNTNAP2 (contactin associated protein 2)
- SLC25A1 (solute carrier family 25 member 1)
- LMX1B (LIM homeobox transcription factor 1 beta)
- SLAIN2 (SLAIN family member 2)
- ORAI3 (ORAI calcium release-activated calcium modulator 3)
- NKD1 (NKD inhibitor of Wnt signaling pathway 1)
- FOXD3 (forkhead box D3)
- ZCCHC24 (zinc finger CCHC-type containing 24)
- SLC6A15 (solute carrier family 6 member 15)
- TEAD1 (TEA domain transcription factor 1)
- ARC (activity regulated cytoskeleton associated protein)
- ZBED4 (zinc finger BED-type containing 4)
- TOX (thymocyte selection associated high mobility group box)
- POU3F4 (POU class 3 homeobox 4)
- MARK2 (microtubule affinity regulating kinase 2)
- ATOSB (atos homolog B)
- SCRN1 (secernin 1)
- RBMS3 (RNA binding motif single stranded interacting protein 3)
- TGFB3 (transforming growth factor beta 3)
- EDC3 (enhancer of mRNA decapping 3)
- GRIN2D (glutamate ionotropic receptor NMDA type subunit 2D)
- HECW2 (HECT, C2 and WW domain containing E3 ubiquitin protein ligase 2)
- EFNB1 (ephrin B1)
- CPEB1 (cytoplasmic polyadenylation element binding protein 1)
- KPNA1 (karyopherin subunit alpha 1)
- RIC8B (RIC8 guanine nucleotide exchange factor B)
- MRPL42 (mitochondrial ribosomal protein L42)
- C11orf96 (chromosome 11 open reading frame 96)
- ELAVL3 (ELAV like RNA binding protein 3)
- ATP8B1 (ATPase phospholipid transporting 8B1)
- C1GALT1 (core 1 synthase, glycoprotein-N-acetylgalactosamine 3-beta-galactosyltransferase 1)
- PSME3 (proteasome activator subunit 3)
- AICDA (activation induced cytidine deaminase)
- OLA1 (Obg like ATPase 1)
- PIP4K2C (phosphatidylinositol-5-phosphate 4-kinase type 2 gamma)
- ZNF281 (zinc finger protein 281)
- GPR173 (G protein-coupled receptor 173)
- CELF1 (CUGBP Elav-like family member 1)
- MNT (MAX network transcriptional repressor)
- DCAF8 (DDB1 and CUL4 associated factor 8)
- KIRREL3 (kirre like nephrin family adhesion molecule 3)
- MTUS1 (microtubule associated scaffold protein 1)
- ADGRL1 (adhesion G protein-coupled receptor L1)
- MYBL1 (MYB proto-oncogene like 1)
- ADIPOR2 (adiponectin receptor 2)
- KLHL3 (kelch like family member 3)
- ZFHX4 (zinc finger homeobox 4)
- RAD23B (RAD23 nucleotide excision repair protein B)
- KPNA6 (karyopherin subunit alpha 6)
- RNF121 (ring finger protein 121)
- STK4 (serine/threonine kinase 4)
- LRRC10B (leucine rich repeat containing 10B)
- TMCC1 (transmembrane and coiled-coil domain family 1)
- PSEN1 (presenilin 1)
- AHCYL2 (adenosylhomocysteinase like 2)
- ALPK3 (alpha kinase 3)
- KHNYN (KH and NYN domain containing)
- ST8SIA3 (ST8 alpha-N-acetyl-neuraminide alpha-2,8-sialyltransferase 3)
- SOX12 (SRY-box transcription factor 12)
- BAK1 (BCL2 antagonist/killer 1)
- AFF2 (ALF transcription elongation factor 2)
- KREMEN1 (kringle containing transmembrane protein 1)
- SNTB2 (syntrophin beta 2)
- MSRB3 (methionine sulfoxide reductase B3)
- SRCIN1 (SRC kinase signaling inhibitor 1)

Link: http://www.targetscan.org/cgi-bin/targetscan/vert_70/targetscan.cgi?mirg=hsa-miR-4693-3p
